Disease: ectrodactyly, ectodermal dysplasia, and cleft lip-palate syndrome 3
Species: Homo sapiens
Database: Rat Genome Database disease ontology annotations
Description: An EEC syndrome characterized by autosomal dominant inheritance of absence of the central parts of the hands and feet, resulting in split-hand/foot malformation, ectodermal dysplasia, and cleft lip with or without cleft palate that has material basis in heterozygous mutation in the TP63 gene on chromosome 3q28.
Identifier: DOID:0060783
Synonyms: EEC3; EEC Syndrome 3
Parent terms: is a EEC syndrome; is a Congenital Foot Deformities; is a Congenital Hand Deformities
Evidence codes: EXP inferred from experiment; IAGP association of genotype and phenotype; ISS sequence or structural similarity

Genes annotated directly (1):
- TP63 (tumor protein p63): EXP from CTD PMID:12161593; IAGP from ClinVar; IAGP from OMIM; 17 more
